Phenotype: regulation of heart rate
Species: Danio rerio
Database: ZFIN single-gene phenotypes, by affected structure or process
Description: Any process that modulates the frequency or rate of heart contraction.
Identifier: GO:0002027
Synonyms: cardiac chronotropy; regulation of heart contraction rate; regulation of rate of heart contraction
Parent terms: is a regulation of heart contraction; is a regulation of biological quality
Child terms with annotated genes: negative regulation of heart rate (1); regulation of heart rate by cardiac conduction (1)
Aspect: biological process

Genes whose perturbation gives this phenotype (3):
- desma (desmin a): (disrupted) WT + MO1-desma ZDB-PUB-091023-12
- myh9a (myosin, heavy chain 9a, non-muscle): (disrupted) WT + MO1-myh9a ZDB-PUB-110823-5
- lmna (lamin A): (disrupted) WT + MO1-lmna ZDB-PUB-091023-12

Further genes annotated to more specific terms (2):
- mcu (mitochondrial calcium uniporter)
- chrm2a (cholinergic receptor, muscarinic 2a)
